Gene set: PMC6922470-pcbi.1007204.s018.xlsx-HEK-stable 176-Dataset S7 -Stable Set HEK-293 Across Overexpression 5 Of The Factors EPHA3
Species: Homo sapiens
Database: Enrichr library Rummagene kinases
Study: PMC6922470
Set type: gene sets mined from supplementary tables of open-access papers
Resource: https://rummagene.com/

Genes (169):
ACTB, ACTG1, ALYREF, APRT, ATP5F1A, ATP5F1C, ATP5ME, ATP5MF, ATP5PO, BANF1, BSG, BTF3, C1QBP, CALM2, CALR, CCT2, CCT3, CCT7, CKB, COX5A, COX5B, COX6A1, COX6B1, COX8A, DYNLL1,
EEF1B2, EEF1D, EIF3C, EIF3CL, EIF3E, EIF3G, EIF3I, EIF3K, EIF4A1, EIF5A, EIF5AL1, ELOB, ENO1, ERH, FBL, FTL, GNL3, GSTP1, H2AZ1, HDGF, HINT1, HMGN2, HNRNPD, HNRNPH1, HNRNPH2,
HNRNPL, HNRNPM, HSP90AB1, HSP90AB3P, ILF2, IMPDH2, LDHB, MCM7, MIF, MORF4L1, MRPS34, MYL6, NDUFA3, NDUFB2, NDUFB8, NDUFS5, NONO, NPM1, NUCLEOLIN, OAZ1, ODC1, PCNA, PDCD5, PFDN5, PFN1,
PHGDH, PKM, PPA1, PPIB, PRDX1, PRDX2, PRDX3, PRDX4, PRDX6, PRICKLE4, PSMB1, RACK1, RPL10A, RPL11, RPL13, RPL18, RPL18A, RPL19, RPL21, RPL23A, RPL24, RPL26, RPL26L1, RPL27, RPL29,
RPL3, RPL34, RPL35A, RPL36, RPL36A, RPL36AL, RPL38, RPL39, RPL4, RPL5, RPL7A, RPL8, RPL9, RPLP0, RPLP0P6, RPLP1, RPS11, RPS12, RPS13, RPS14, RPS15, RPS16, RPS17, RPS18, RPS19,
RPS2, RPS20, RPS21, RPS24, RPS25, RPS26, RPS26P11, RPS27, RPS28, RPS29, RPS3, RPS3A, RPS4X, RPS6, RPS7, RPS8, RPSA, RPSA2, SLC25A5, SNRPB, SNRPD2, SNRPG, SNRPGP15, SSBP1, SSR4,
TAGLN2, TCP1, TKT, TMSB10, TPI1, TRIM28, TUBA1B, TUBA1C, TUBB, TUBB4B, TXN, U2AF1, UBA1, UBB, UBC, UQCRC1, XRCC6, YBX1, YWHAQ
